Organism: Homo sapiens
Source: Harmonizome dataset GAD Gene-Disease Associations
Set type: disease
Association: gene-disease associations curated from genetic association studies
Measurement: genetic association by data aggregation from genome-wide association and other genetic association studies

Genes (35):
- ABCA5 (ATP binding cassette subfamily A member 5)
- SIK3 (SIK family kinase 3)
- EPHA6 (EPH receptor A6)
- HMGCR (3-hydroxy-3-methylglutaryl-CoA reductase)
- CERT1 (ceramide transporter 1)
- BBC3 (BCL2 binding component 3)
- CELSR2 (cadherin EGF LAG seven-pass G-type receptor 2)
- FADS3 (fatty acid desaturase 3)
- FAM222B (family with sequence similarity 222 member B)
- CARM1 (coactivator associated arginine methyltransferase 1)
- FADS1 (fatty acid desaturase 1)
- MYRF (myelin regulatory factor)
- C19orf38 (chromosome 19 open reading frame 38)
- TMEM258 (transmembrane protein 258)
- CR1 (complement C3b/C4b receptor 1 (Knops blood group))
- VTI1A (vesicle transport through interaction with t-SNAREs 1A)
- TRPM3 (transient receptor potential cation channel subfamily M member 3)
- DNM2 (dynamin 2)
- BCAP29 (B cell receptor associated protein 29)
- SMARCA4 (SWI/SNF related BAF chromatin remodeling complex subunit ATPase 4)
- FDFT1 (farnesyl-diphosphate farnesyltransferase 1)
- IGSF5 (immunoglobulin superfamily member 5)
- STK32B (serine/threonine kinase 32B)
- CR1L (complement C3b/C4b receptor 1 like)
- TOMM40 (translocase of outer mitochondrial membrane 40)
- LDLR (low density lipoprotein receptor)
- FADS2 (fatty acid desaturase 2)
- ITGB1 (integrin subunit beta 1)
- APOB (apolipoprotein B)
- GLIS3 (GLIS family zinc finger 3)
- S1PR2 (sphingosine-1-phosphate receptor 2)
- PCSK9 (proprotein convertase subtilisin/kexin type 9)
- GPC6 (glypican 6)
- DOCK7 (dedicator of cytokinesis 7)
- USP24 (ubiquitin specific peptidase 24)

Gene set: lipoproteins, ldl
Cholesterol which is contained in or bound to low density lipoproteins (LDL), including CHOLESTEROL ESTERS and free cholesterol. (Experimental Factor Ontology, EFO_0004195)
